# TIGD5 (tigger transposable element derived 5)

Organism: Homo sapiens
Source: ChEA3 tissue library, adipose
Content: genes co-expressed with the factor in samples of this tissue

Co-expressed genes (300):
HPS6 SBF1 GNB1L LRRC41 ZNF837 TTLL12 ZNF771 PPP1R37 DDX49 RPUSD1 ABHD16B GJD3 AP2A1 NCLN ST6GALNAC4 SNPH B3GALT6 VPS18 FAAP100 PGAP6 ABHD8 SLC66A1 FAM53A ZNF668 TRAF7
PIAS4 SNAP47 TBL3 AARS2 ZNF787 JMJD4 RAB40C OGFR ALG12 VPS37D RNF40 PYCR3 MAPK12 NACC1 TM9SF1 LMAN2 TPGS1 AEN SPHK2 ARHGEF18 SPINDOC CTU1 DVL2 MPG DEAF1
GPSM1 ZNHIT2 SCAP IRF2BP1 YIF1B GCAT ECE2 TBL2 ATAD3A YIF1A ARMC6 DDX31 COPE CCDC78 ZNF672 MEX3D DHX30 TMEM115 BOP1 FBXW9 VAX2 BLOC1S4 BCAT2 RPUSD2 SLC25A15
TSEN34 YIPF2 AP3D1 CBX8 DNAAF5 PUSL1 TSSC4 PARS2 ZNF282 DVL1 LARS2 ELK1 LRRC47 ZMYND19 ANKRD13B TMEM250 CCDC134 CIAO3 EXOSC4 FRMD8 FBXO46 MBD3 TTI1 BBC3 GTF3C1
ZNF408 ADRM1 METRN SLX9 TLCD1 NCDN PTDSS2 TXLNA THOP1 NF2 ALG1 UFSP1 MAP2K2 ZBTB42 TP53RK C8orf82 COMMD5 RRP1 USP22 FASTKD4 SLC25A22 STK11 TRAF4 DNAJC5 ZNF497
NR2F6 PDF PPP2R1A LONP1 SLC27A4 PPAN B3GNT9 RABEP2 DOLK ACTL10 FARSA SIRT6 CCDC85B PEX6 SEPTIN9 ADCK5 RAB26 XXYLT1 TMEM97 RHBDL1 MRM1 B9D1 MRPS12 B3GAT3 BSG
DHX37 MAP6D1 CBX6 FBXO10 SCYL1 CSNK1G2 SAC3D1 NOA1 ESRRA SPATA2L DNAJA3 ZNF324B H2BC12L NOC2L ENTR1 SRPRB RSPH9 MTFP1 DOLPP1 URB1 RUVBL2 CENPBD2P GRWD1 CTDP1 EVI5L
POLD2 FIBP LRRC8E PITPNM1 CAPN15 AJM1 COPG1 CDK5 THAP11 DPP3 ENDOG UBTD1 SURF4 PSMG3 RPS19 ANKRD9 TARBP2 PPP1R14B PLEKHJ1 AC129492.1 DUS3L RHBDD3 PACSIN3 PRDX4 TIMM44
ANKRD24 SIGMAR1 USP35 SESN2 SSR4 PSMD3 APRT SELENOO AP2S1 PTGES2 ZNF579 SPSB2 ANTKMT MED26 TIMM13 FERMT1 LRRC45 CBX4 LLGL1 BORCS6 TEKTIP1 FLYWCH2 SH3GL1 ARHGAP39 SPRN
TBCC IPO4 MON1A LRWD1 ZNF74 TMEM161A RPS2P32 SHC1 POLRMT NAIF1 ZNF628 AP1S1 ADAT3 CCDC71 APEH RPN1 C1QBP HACD1 RRP9 PPP1R3F ABCF2 SMG8 YARS2 HARBI1 GPR39
PANK4 CANT1 TWF2 MARS2 NUDT16L1 THAP4 LRPAP1 SLC35B2 MLST8 CHLSN DOHH ECSIT GAMT NCR3LG1 TMEM198 TP53I3 AHCY RUVBL1 DDX28 CCT3 SLC39A3 GPC1 TMEM101 FKRP HSPBP1
SCAND1 GNA11 SLC52A2 ALG2 FAM86JP CDC34 RNH1 RPS10-NUDT3 VANGL1 C1orf53 SARS2 TRMT61A HSD11B1L GLTPD2 ACOT8 ALDH18A1 RP11-598P20.3 MINAR1 GMEB2 AC004967.7 PCDHGA4 SEC61A1 DIABLO CPLANE2 SCRIB
